Organism: Caenorhabditis elegans
Source: WormEnrichr library GO Molecular Function 2018
Set type: genes annotated to a Gene Ontology molecular function

Genes (122):
- H10E21.5 (RING-type domain-containing protein)
- fbxl-2 (F-box domain-containing protein)
- rnf-113 (putative E3 ubiquitin-protein ligase rnf113)
- spsb-1 (B30.2/SPRY domain-containing protein;SPRY domain-containing SOCS box protein 1;SPRY domain-containing SOCS box protein 4)
- marc-3 (E3 ubiquitin-protein ligase marc-3)
- nse-1 (Phorbol-ester/DAG-type domain-containing protein)
- plr-1 (putative E3 ubiquitin-protein ligase plr-1)
- ubr-4 (UBR-type domain-containing protein)
- ncl-1 (B box-type domain-containing protein;B-box type zinc finger protein ncl-1;RING-type E3 ubiquitin transferase)
- elc-2 (Elongin-C)
- Y92H12A.2 (E3 ubiquitin-protein ligase;HECT-type E3 ubiquitin transferase)
- Y53G8AR.8 (ATP synthase subunit s-like protein)
- ubr-1 (E3 ubiquitin-protein ligase ubr-1)
- ari-1.2 (RBR-type E3 ubiquitin transferase)
- gadr-6 (Protein zer-1 homolog)
- C18B12.4 (RING-type domain-containing protein)
- cul-6 (Cullin-6)
- sel-11 (E3 ubiquitin-protein ligase hrd-1)
- rbx-2 (RING-box protein 2)
- ubc-22 (UBiquitin Conjugating enzyme)
- par-2 (RING-type domain-containing protein)
- ubc-19 (UBC core domain-containing protein)
- B0564.6 (F-box domain-containing protein)
- peli-1 (Protein pellino)
- spsb-2 (SPRY domain-containing SOCS box protein 1)
- marc-2 (RING-CH-type domain-containing protein)
- gadr-3 (Gastrulation-defective protein 3)
- prx-12 (Peroxisome assembly protein 12)
- tag-314 (RING-type domain-containing protein)
- apc-11 (Anaphase-promoting complex subunit 11)
- rpm-1 (E3 ubiquitin-protein ligase rpm-1)
- rbx-1 (RING-box protein 1)
- zeel-1 (TIR domain-containing protein)
- F56D2.5 (RBR-type E3 ubiquitin transferase)
- cul-5 (Cullin-5)
- gadr-5 (TIR domain-containing protein)
- ubc-16 (Ubiquitin-conjugating enzyme E2 W)
- ubc-25 (Ubiquitin-conjugating enzyme E2 25)
- vhl-1 (von Hippel-Lindau tumor suppressor homolog)
- F56D2.2 (RBR-type E3 ubiquitin transferase)
- C50F2.1 (pseudo)
- gfi-3 (Protein gfi-3)
- brd-1 (BRCA1-associated RING domain protein 1)
- cul-1 (Cullin-1)
- Y9C9A.13 (uncharacterized protein)
- maea-1 (E3 ubiquitin-protein transferase MAEA)
- ubc-13 (Ubiquitin-conjugating enzyme E2 13)
- zer-1 (Zyg eleven-related protein 1)
- ubc-14 (Ubiquitin-conjugating enzyme E2 G2)
- uev-2 (UBC core domain-containing protein)
- ubc-18 (Ubiquitin-conjugating enzyme E2 ubc-18)
- rle-1 (Regulation of longevity by E3 ubiquitin-protein ligase)
- marc-1 (RING-CH-type domain-containing protein)
- ubc-7 (putative ubiquitin-conjugating enzyme E2 7)
- skpt-1 (F-box domain-containing protein)
- marc-5 (RING-CH-type domain-containing protein)
- C17H11.6 (RBR-type E3 ubiquitin transferase)
- emb-30 (Abnormal embryogenesis protein 30)
- ubc-3 (UBC core domain-containing protein;UBIQUITIN_CONJUGAT_2 domain-containing protein)
- F54F7.10 (Elongin-C)
- C28G1.10 (UBC core domain-containing protein)
- such-1 (Suppressor of spindle checkpoint defect 1)
- elc-1 (Elongin-C)
- uev-1 (Ubiquitin-conjugating enzyme E2 )
- oxi-1 (Ubiquitin-protein ligase E3B)
- prp-19 (Pre-mRNA-processing factor 19)
- cul-2 (Cullin-2)
- ubc-24 (UBC core domain-containing protein)
- let-70 (Ubiquitin-conjugating enzyme E2 2)
- ubc-20 (UBC core domain-containing protein)
- zyg-11 (Early embryogenesis protein zyg-11)
- Y55F3C.9 (ATP synthase subunit alpha;Leucine Rich Repeat family protein)
- marc-4 (RING-CH-type domain-containing protein)
- ubc-26 (Ubiquitin-conjugating enzyme E2 J2)
- eel-1 (HECT-type E3 ubiquitin transferase)
- ari-1.3 (RBR-type E3 ubiquitin transferase)
- mib-1 (RING-type domain-containing protein)
- ari-1.1 (E3 ubiquitin-protein ligase ari-1.1)
- ari-1.4 (Ariadne domain-containing protein;RBR-type E3 ubiquitin transferase)
- ubc-21 (Ubiquitin-conjugating enzyme E2 21)
- ari-2 (putative E3 ubiquitin-protein ligase ariadne-2)
- fsn-1 (F-box/SPRY domain-containing protein 1)
- pdr-1 (E3 ubiquitin-protein ligase parkin;RBR-type E3 ubiquitin transferase;Ubiquitin-like domain-containing protein)
- sel-1 (S5 DRBM domain-containing protein)
- hecw-1 (E3 ubiquitin-protein ligase hecw-1)
- Y57A10A.31 (RING-type domain-containing protein)
- apc-17 (Anaphase-promoting complex subunit 1)
- rnf-126 (RING-type E3 ubiquitin transferase)
- cul-4 (Cullin-4)
- etc-1 (E3 ubiquitin-protein ligase etc-1)
- ubc-12 (NEDD8-conjugating enzyme ubc-12)
- F10G7.10 (E3 ubiquitin-protein ligase)
- gadr-4 (uncharacterized protein)
- ubc-17 (putative ubiquitin-conjugating enzyme protein 17)
- lin-41 (Protein lin-41)
- gid-2 (RING-Gid-type domain-containing protein)
- Y49F6B.9 (RBR-type E3 ubiquitin transferase)
- K05C4.9 (Protein zyg-11 homolog B)
- Y54E10A.11 (E3 ubiquitin-protein ligase listerin)
- nhl-1 (RING finger protein nhl-1;RING-type domain-containing protein)
- C48D1.1 (Zer-1-like leucine-rich repeats region domain-containing protein)
- ubc-1 (Ubiquitin-conjugating enzyme E2 1)
- rnf-121 (E3 ubiquitin ligase rnf-121)
- ntl-4 (CCR4-NOT transcription complex subunit 4)
- Y39A1A.17 (Leucine rich repeat protein)
- cul-3 (Cullin family profile domain-containing protein;Cullin neddylation domain-containing protein;Cullin-3)
- sli-1 (E3 ubiquitin-protein ligase CBL)
- apc-1 (Anaphase-promoting complex subunit 1)
- mgrn-1 (RING-type E3 ubiquitin transferase)
- marc-6 (RING-type E3 ubiquitin transferase)
- gadr-2 (Leucine-rich repeat-containing protein)
- wwp-1 (E3 ubiquitin-protein ligase wwp-1)
- Y53G8AR.5 (RING-type domain-containing protein)
- ubc-6 (UBC core domain-containing protein)
- siah-1 (E3 ubiquitin-protein ligase siah-1)
- fbxl-1 (F-box/LRR-repeat protein fbxl-1)
- rnf-5 (E3 ubiquitin ligase rnf-5;RING finger protein 5;RING-type E3 ubiquitin transferase)
- F44E5.2 (Zer-1-like leucine-rich repeats region domain-containing protein)
- brc-1 (Breast cancer type 1 susceptibility protein homolog;RING-type E3 ubiquitin transferase BRCA1)
- fbxl-3 (Putative RNA-binding protein EEED8.10)
- madd-2 (E3 ubiquitin-protein ligase TRIM9)
- ubc-8 (UBC core domain-containing protein)

Gene set: ubiquitin-protein transferase activity (GO:0004842)
